CGTHW1
Homo sapiens, Harmonizome dataset CCLE Cell Line Gene Expression Profiles

Set type: cell line
Association: gene-cell line associations by differential expression of gene across cell lines
Measurement: gene expression by microarray

High expression (262):
PDGFRA, LNX1, PRRX1, COL6A3, RNF216, MRGPRF, KCNG1, APCDD1L, WDR83, C11orf68, SUN1, SART1, FIP1L1, OR10J1, TNFRSF10D, COX8A, SRP72, AASDH, EXOC1, FUT8, LOC100506827, BGN, PDZD11, MSN, EHD4,
FSCN1, PAICS, SCFD2, PRKACA, RBAK, SEC23A, SNHG28, AP1M1, NDUFB7, MAGEH1, MSMO1, NR1D1, PURA, SOCS5, MAGED2, GADD45GIP1, LARS1, RARS1, ARHGEF9, TMEM119, SLC14A1, COL6A2, FAM114A2, KIAA1191, DRD1,
RNASEH2A, RAD23A, YIF1A, PPAT, MIR100HG, VEPH1, LOC284561, FAM220A, ADTRP, YIPF6, SH3PXD2B, ZNF333, ZSCAN31, SDHD, PRKAB2, RRAGB, APPL2, DRAP1, ZNF853, LINC00471, TMEM167B, CDH23, PGRMC1, GLT8D2, ZNF599,
CNEP1R1, CNIH3, CHIC2, HIVEP3, CZIB, ITPKA, COX19, WIZ, KDELR2, KDR, VAMP4, WIPI2, ZNF805, ATL3, TRPT1, CHST1, CLOCK, TRO, OSCAR, CHLSN, NDUFV1, POLR2B, PRDM16, CCN4, TNPO2,
TAC1, PSAT1, COLEC12, AKAP8L, LAS1L, PIAS3, FLJ38379, TMEM31, COL10A1, SARS1, ZNF846, WDR83OS, ZNF25, MED8, LOC100507557, PDGFA, FBXL18, ACP5, PHGDH, AIMP2, FGD1, DCUN1D4, SDCCAG8, DDX43, IGIP,
OLFML3, MECR, INPPL1, SLC35F4, FOSL1, PDE7B, GORAB, UBTD2, HABP4, NPTX2, BOD1, SEC24D, BLID, GLOD4, SCP2, ARL2, FHAD1, LOC100507530, DNAAF5, LTBP1, ADAMTS14, MORN4, INSIG1, SERPINH1, GUSBP1,
STEAP1B, LOC100505710, MRI1, RAB8A, CDC23, RBFOX2, PTTG3P, SSPN, SACS, ZFP91, KIF4A, HTR1F, TUBA3C, KRTAP4-8, TMEM132B, MAPK9, COPA, STX10, POLR3GL, COX8C, NUDT16, FAHD2A, NOSIP, CDK2AP2, DDR2,
ZNF575, HSPA9, CSMD2, TAF1, WBP2NL, ZMYND12, UBQLN2, ASNS, LINC02693, NRIP3, STARD8, MFAP4, DHPS, FBXW11, IGSF5, MMP1, GOLGA2, NKAP, SLC6A6, FBLN1, CPXM2, RHCE, PJA1, RTN3, ADAMTSL1,
YARS1, TLR5, CAMTA2, AK5, PTH2R, LOC283194, SNHG10, CDKN1C, F8, NPAS3, ZC4H2, ANTXR2, SGCB, ARFGAP3, BNIP1, ARCN1, GUCY1A2, HHIP, OOEP, ZNF23, SUN3, TWIST1, ZYG11B, COPG1, BRD4,
RBMS1, ALDH1L2, FAM43B, HAND1, RPA1, TOX2, TMEM134, GOLGA3, WDR44, LTBP4, FYCO1, ZNF442, COL23A1, LINC00619, DNAJC4, PALM3, ASB1, GBP5, TRAPPC4, FAM20C, ARMH4, RTN4, CARS1, ZNF788P, TSPAN5,
SRPRA, FYB2, MAD1L1, ZFAND2A, ARHGEF19, UBE2A, BBS9, NAA40, SPRED1, AHRR, AARS1, COL6A1

Low expression (260):
KRTAP7-1, DNASE1L3, CNPY2, PIWIL1, ZSCAN25, PDE6C, LARP4, COQ8B, SOWAHA, LINC00290, BAG1, C19orf81, ATP13A1, IHH, MYL10, ADGRV1, MAN2A2, SULT1C2, MZB1, TARBP2, CARS2, KCNJ2-AS1, MAU2, NPFFR1, UCP3,
NPEPPS, ZNF81, TEKT5, SLC35E3, PPP1R10, CDC42SE2, PALMD, C5AR1, SAMD15, MB, RASGEF1B, GXYLT1, SLC6A20, AHSG, SMG5, LGALS12, AMELY, SIRT7, ITIH5, OFD1, ZNF219, COX14, TSFM, LAT2, KLK9,
SLC51B, PIM2, CCNE1, VMA12, LMOD3, CD6, ARHGEF37, TLK1, TMSB4Y, FGF11, LOC692247, ABHD12B, PCK1, JAGN1, CCNT1, PATE1, KIR3DL1, TIGD3, CST2, ZNF124, IBSP, ZNF793, MSI1, NMRK2, MDM2,
RASSF3, KLKB1, SLC26A3, ARMC7, IGHV2-5, PCP4L1, LMTK2, TRAPPC2, SLC28A1, USP9X, DDX23, CRCT1, FRMD8, GSTA1, RPPH1, SMARCD1, SCN1A, TMEM266, CES4A, LOC100128176, ZNF600, SYNGR2, PHF8, OSTM1-AS1, GOLT1A,
UNK, TBK1, FTSJ3, KLHDC3, ARHGAP9, LOC100506172, HSD17B10, ARHGEF39, LOC100652999, CD2AP, MBD6, DCX, DAPL1, UBE2B, BHLHE23, TEX11, CD86, SYNPO2L, DUSP15, CD80, CLEC5A, UBAC2-AS1, SCML4, PCDHGA11, ZNF721,
ZNF567, CDC42SE1, LOC100507353, LRWD1, RUNDC1, MMP9, AGR3, ZNF816, SLC39A4, ENY2, ELN, APOD, ACTA1, PSMA8, SKP1, CATSPER3, FLT4, IL26, ST20-AS1, RGS13, TIMM10, CXCR6, LINC00309, ZNF100, MGAT3,
SRP19, DUOXA2, ATXN7L3B, FANK1, DOK2, PSEN2, HMGCLL1, FUNDC1, N4BP3, CLN6, ATG4D, TP53TG5, C2orf72, AFMID, DGCR11, H4C2, TIGD5, SORCS1, DDX49, HRCT1, PERM1, DAZAP2, BAZ2A, SS18, DNAJB12,
TPD52L3, SRD5A2, NLRC4, LRRN3, USP54, PDE1B, GPX5, EPHA10, GABARAPL3, WNK2, LEP, PHOSPHO2, TMEM59L, IL17C, LOC100630918, TTLL6, SMUG1, ADCK2, CTLA4, ITGB6, LTK, SPINK13, DDRGK1, ZNF765, ZSCAN16,
ZNHIT2, PPM1L, AKAP4, ZNF91, CYTH1, TRAF4, MYF5, ESPN, DKFZP586I1420, NOX5, SLC60A1, AVIL, SGIP1, CLNK, FBXO40, HPCAL4, ELK1, UBE2Q1, CCL19, SLC38A10, SLC4A1, SNCG, TTN, FBXO44, CLPTM1L,
RASSF7, GRIK5, HPRT1, PKHD1L1, TPSD1, AKAIN1, DEFB129, TIPARP-AS1, DUSP21, GJA5, FASTKD5, LOC440981, SPRYD4, ZDHHC12, OR5AK4P, ZNF394, CELA1, MCRS1, PPP2CA, KCNH5, MDGA1, CAGE1, SUGP1, SLC13A2, NOP56,
LOC340107, BCAS1, GIGYF1, COQ4, JTB, TCF15, ARMC5, GLP1R, SMCR8, ABCA11P
